Organism: Dictyostelium discoideum
Source: Gene Ontology annotations
Aspect: biological process
Evidence codes: IBA biological aspect of ancestor; IEA electronic annotation

Genes annotated directly (4):
- DDB_G0283667 (hypothetical protein): involved in, IEA
- uba5 (E1-like enzyme family protein): involved in, IBA
- ufc1 (ubiquitin-like post-translational modifier): involved in, IEA
- ufm1 (ubiquitin-like Ufm1 family protein): involved in, IEA

GO term: protein ufmylation
Covalent attachment of the ubiquitin-like protein UFM1 to another protein.
Identifier: GO:0071569
Parent terms: is a protein modification by small protein conjugation
Child terms with annotated genes: protein polyufmylation (1)
